Organism: Canis lupus familiaris
Source: Gene Ontology annotations
Aspect: molecular function
Evidence codes: IBA biological aspect of ancestor; IEA electronic annotation

Genes annotated directly (2):
- IL23R: enables, IBA
- PRLR: enables, IBA; IEA

GO term: prolactin receptor activity
Combining with prolactin and transmitting the signal from one side of the membrane to the other to initiate a change in cell activity.
Identifier: GO:0004925
Parent terms: is a cytokine receptor activity
